Organism: Mus musculus
Source: miEAA, GO Annotations indirect mature

microRNAs (35):
mmu-miR-144-3p, mmu-miR-694, mmu-miR-466i-5p, mmu-miR-16-1-3p, mmu-miR-9-5p, mmu-miR-185-5p, mmu-miR-467f, mmu-miR-324-3p, mmu-miR-17-5p, mmu-miR-362-5p, mmu-miR-425-5p, mmu-miR-15a-5p, mmu-miR-8118, mmu-miR-136-5p, mmu-miR-34b-5p, mmu-miR-466k, mmu-miR-3473a, mmu-miR-26a-5p, mmu-miR-7212-3p, mmu-miR-503-3p, mmu-miR-672-3p, mmu-miR-149-5p, mmu-miR-466f-3p, mmu-miR-338-5p, mmu-miR-1943-5p,
mmu-miR-669c-3p, mmu-miR-223-3p, mmu-miR-466l-5p, mmu-miR-882, mmu-miR-340-5p, mmu-miR-466q, mmu-miR-466d-5p, mmu-miR-883b-5p, mmu-miR-541-5p, mmu-miR-466l-3p

microRNA set: regulation of AV node cell action potential (GO:0098904)
